Organism: Saccharomyces cerevisiae
Source: TFLink, small- and large-scale evidence

Targets (60):
- HCM1 (Hcm1p)
- HTA2 (histone H2A)
- BBP1 (Bbp1p)
- CRH1 (transglycosylase)
- BAT1 (branched-chain-amino-acid transaminase BAT1)
- HSP150 (heat shock protein HSP150)
- ERG13 (hydroxymethylglutaryl-CoA synthase)
- ATG33 (Atg33p)
- EFB1 (translation elongation factor 1 subunit beta)
- HHF1 (histone H4)
- HHT1 (histone H3)
- ATG41 (Atg41p)
- SSA4 (Hsp70 family chaperone SSA4)
- TSA1 (thioredoxin peroxidase TSA1)
- MIT1 (Mit1p)
- SPO24 (Spo24p)
- RPI1 (Rpi1p)
- DFR1 (dihydrofolate reductase)
- ALD6 (aldehyde dehydrogenase (NADP(+)) ALD6)
- HTB1 (histone H2B)
- TDH2 (glyceraldehyde-3-phosphate dehydrogenase (phosphorylating) TDH2)
- SER3 (phosphoglycerate dehydrogenase SER3)
- ZRT2 (low-affinity Zn(2+) transporter ZRT2)
- GIC2 (Gic2p)
- SLM4 (Slm4p)
- SET5 (S-adenosylmethionine-dependent methyltransferase)
- RPS13 (40S ribosomal protein uS15 RPS13)
- CCW12 (Ccw12p)
- RPL33B (60S ribosomal protein eL33 RPL33B)
- PUF2 (Puf2p)
- DLD3 (D-lactate dehydrogenase)
- ENO2 (phosphopyruvate hydratase ENO2)
- UTH1 (SUN family protein UTH1)
- FET3 (ferroxidase FET3)
- AAC1 (ADP/ATP carrier protein AAC1)
- ECM33 (Ecm33p)
- IDH1 (isocitrate dehydrogenase (NAD(+)) IDH1)
- RPL43A (60S ribosomal protein eL43 RPL43A)
- HOG1 (mitogen-activated protein kinase HOG1)
- URA1 (dihydroorotate dehydrogenase)
- UPS2 (Ups2p)
- NCE103 (carbonate dehydratase NCE103)
- TPI1 (triose-phosphate isomerase TPI1)
- SSA1 (Hsp70 family ATPase SSA1)
- RHO3 (Rho family GTPase RHO3)
- HTA1 (histone H2A)
- ZRT1 (high-affinity Zn(2+) transporter ZRT1)
- PHM7 (Phm7p)
- ADH1 (alcohol dehydrogenase ADH1)
- MDJ2 (Mdj2p)
- HXK2 (hexokinase 2)
- BTN2 (Btn2p)
- ILV5 (ketol-acid reductoisomerase)
- RPA34 (DNA-directed RNA polymerase I subunit RPA34)
- MUP1 (Mup1p)
- FRQ1 (frequenin)
- EGT2 (Egt2p)
- CLN2 (cyclin CLN2)
- CSI2 (Csi2p)
- HTB2 (histone H2B)

Transcription factor: GAL1 (galactokinase)
